# negative regulation of cell adhesion mediated by integrin

Organism: Canis lupus familiaris
Source: Gene Ontology annotations
Aspect: biological process
Evidence codes: IEA electronic annotation

Any process that stops, prevents, or reduces the frequency, rate, or extent of cell adhesion mediated by integrin.

Genes annotated directly: involved in, IEA (4):
- SERPINE1 (serpin family E member 1)
- EPHA2 (EPH receptor A2)
- NEXMIF (neurite extension and migration factor)
- JAM3 (junctional adhesion molecule 3)

Further genes annotated to more specific terms (1):
- WNK1 (WNK lysine deficient protein kinase 1)

Identifier: GO:0033629
Synonyms: negative regulation of cell adhesion mediated by integrin complex
Parent terms: is a negative regulation of cell adhesion; is a regulation of cell adhesion mediated by integrin
Regulates: negatively regulates cell adhesion mediated by integrin
Child terms with annotated genes: negative regulation of cell-cell adhesion mediated by integrin (1)
